DNA topoisomerase binding
Macaca mulatta, Gene Ontology annotations

Binding to a DNA topoisomerase.

Identifier: GO:0044547
Parent terms: is a enzyme binding
Aspect: molecular function
Evidence codes: IBA biological aspect of ancestor; IEA electronic annotation

Genes annotated directly (3):
- TOPORS (TOP1 binding arginine/serine rich protein, E3 ubiquitin ligase): enables, IEA
- SETMAR (SET domain and mariner transposase fusion gene): enables, IBA; IEA
- NUCLEOLIN (nucleolin multifunctional protein): enables, IEA
